potassium channel activator activity
Bos taurus, Gene Ontology annotations

Binds to and increases the activity of a potassium channel, resulting in its opening.

Identifier: GO:0099104
Parent terms: is a potassium channel regulator activity; is a channel activator activity
Aspect: molecular function
Evidence codes: IBA biological aspect of ancestor; IEA electronic annotation; ISS sequence or structural similarity

Genes annotated directly (6):
- AKAP9 (A-kinase anchoring protein 9): enables, IEA
- AKT1 (AKT serine/threonine kinase 1): enables, IEA; ISS
- FHL1 (four and a half LIM domains 1): enables, IEA
- LRRC26 (leucine rich repeat containing 26): enables, IEA
- LRRC38 (leucine rich repeat containing 38): enables, IBA
- LRRC55 (leucine rich repeat containing 55): enables, IBA; IEA
